deactivation of rhodopsin mediated signaling (GO:0016059)
Drosophila melanogaster, FlyEnrichr library GO Biological Process 2018

Set type: genes annotated to a Gene Ontology biological process

Genes (17):
- inaD (inactivation no afterpotential D)
- Galphaq (G protein alpha subunit q)
- Gbeta76C (G protein beta subunit 76C)
- Arr1 (Arrestin 1)
- inaC (inactivation no afterpotential C)
- stops (slow termination of phototransduction)
- Camta (Calmodulin-binding transcription activator)
- rdgC (retinal degeneration C)
- rdgB (retinal degeneration B)
- ktub (king tubby)
- Gprk1 (G protein-coupled receptor kinase 1)
- Arr2 (Arrestin 2)
- Cam (Calmodulin)
- rdgA (retinal degeneration A)
- Fbxl4 (F box and leucine-rich-repeat gene 4)
- norpA (no receptor potential A)
- ninaC (neither inactivation nor afterpotential C)
